# XKR4

Organism: Homo sapiens
Source: miEAA, miRTarBase mature

microRNAs (137):
hsa-miR-3655, hsa-miR-4685-3p, hsa-miR-4649-3p, hsa-miR-409-3p, hsa-miR-4425, hsa-miR-3650, hsa-miR-548ar-3p, hsa-miR-211-5p, hsa-miR-4707-3p, hsa-miR-3689a-3p, hsa-miR-369-3p, hsa-miR-4430, hsa-miR-1273c, hsa-miR-2053, hsa-miR-1227-3p, hsa-miR-6780a-5p, hsa-miR-548a-3p, hsa-miR-3613-5p, hsa-miR-3183, hsa-miR-30c-2-3p, hsa-miR-204-5p, hsa-miR-6788-5p, hsa-miR-298, hsa-miR-4723-3p, hsa-miR-8057,
hsa-miR-374b-5p, hsa-miR-623, hsa-miR-186-3p, hsa-miR-122-5p, hsa-miR-1248, hsa-miR-490-3p, hsa-miR-4282, hsa-miR-6879-5p, hsa-miR-5698, hsa-miR-4779, hsa-miR-670-3p, hsa-miR-548at-3p, hsa-miR-1273h-5p, hsa-miR-548e-3p, hsa-miR-3652, hsa-miR-1193, hsa-miR-374a-5p, hsa-miR-6769a-3p, hsa-miR-4793-3p, hsa-miR-6801-3p, hsa-miR-550b-2-5p, hsa-miR-3667-3p, hsa-miR-6779-5p, hsa-miR-4436b-3p, hsa-miR-6868-3p,
hsa-miR-548ay-3p, hsa-miR-196a-3p, hsa-miR-24-3p, hsa-miR-1295b-5p, hsa-miR-887-5p, hsa-miR-6810-3p, hsa-miR-4790-3p, hsa-miR-3147, hsa-miR-3173-3p, hsa-miR-3913-5p, hsa-miR-6499-3p, hsa-miR-5692c, hsa-miR-4287, hsa-miR-3616-3p, hsa-miR-548aa, hsa-miR-7843-5p, hsa-miR-450a-1-3p, hsa-miR-30c-1-3p, hsa-miR-1912-3p, hsa-miR-6796-3p, hsa-miR-338-5p, hsa-miR-642b-5p, hsa-miR-6799-5p, hsa-miR-4698, hsa-miR-5582-3p,
hsa-miR-891a-3p, hsa-miR-335-3p, hsa-miR-4637, hsa-miR-1827, hsa-miR-548az-3p, hsa-miR-383-3p, hsa-miR-6891-5p, hsa-miR-6785-5p, hsa-miR-6735-5p, hsa-miR-548f-3p, hsa-miR-335-5p, hsa-miR-504-3p, hsa-miR-8063, hsa-miR-2276-3p, hsa-miR-3689c, hsa-miR-548ap-3p, hsa-miR-382-3p, hsa-miR-6890-3p, hsa-miR-6858-3p, hsa-miR-1237-3p, hsa-miR-4632-5p, hsa-miR-5693, hsa-miR-6511a-5p, hsa-miR-4728-5p, hsa-miR-548as-3p,
hsa-miR-30b-3p, hsa-miR-520g-3p, hsa-miR-210-5p, hsa-miR-508-5p, hsa-miR-3122, hsa-miR-7851-3p, hsa-miR-3689b-3p, hsa-miR-6513-5p, hsa-miR-6720-5p, hsa-miR-5692b, hsa-miR-33a-3p, hsa-miR-1910-3p, hsa-miR-6741-3p, hsa-miR-4668-5p, hsa-miR-6778-3p, hsa-miR-7106-5p, hsa-miR-6769b-3p, hsa-miR-149-3p, hsa-miR-3683, hsa-miR-520h, hsa-miR-5001-3p, hsa-miR-6849-3p, hsa-miR-3920, hsa-miR-3135b, hsa-miR-150-5p,
hsa-miR-6883-5p, hsa-miR-766-3p, hsa-miR-5006-3p, hsa-miR-3163, hsa-miR-4468, hsa-miR-6512-3p, hsa-miR-143-5p, hsa-miR-2392, hsa-miR-7703, hsa-miR-564, hsa-miR-4755-5p, hsa-miR-548t-3p
